# Leber hereditary optic neuropathy

Organism: Mus musculus
Source: Rat Genome Database disease ontology annotations
Evidence codes: IAGP association of genotype and phenotype; IMP mutant phenotype; ISO sequence orthology

A maternally linked genetic disorder that presents in mid-life as acute or subacute central vision loss leading to central scotoma and blindness. The disease has been associated with missense mutations in the mtDNA, in genes for Complex I, III, and IV polypeptides, that can act autonomously or in association with each other to cause the disease. (from Online Mendelian Inheritance in Man, http://www.ncbi.nlm.nih.gov/Omim/, MIM#535000 (April 17, 2001))

Genes annotated directly (28):
- Apoa4 (apolipoprotein A-IV): ISO PMID:18061280
- Ephx1 (epoxide hydrolase 1, microsomal): onset, ISO PMID:15838728
- Il1a (interleukin 1 alpha): ISO from CTD PMID:7979221
- Il1b (interleukin 1 beta): ISO from CTD PMID:7979221
- Lrat (lecithin-retinol acyltransferase (phosphatidylcholine-retinol-O-acyltransferase)): ISO from CTD PMID:16250670
- Mfn2 (mitofusin 2): ISO from ClinVar PMID:25741868
- mt-Atp6 (ATP synthase 6, mitochondrial): ISO from CTD; ISO from ClinVar PMID:16217706; ISO PMID:20454697 | susceptibility, ISO PMID:19026397
- mt-Co1 (cytochrome c oxidase I, mitochondrial): ISO from ClinVar PMID:15647368
- mt-Co3 (cytochrome c oxidase III, mitochondrial): ISO from CTD; ISO from ClinVar PMID:8037217
- mt-Cytb (cytochrome b, mitochondrial): ISO from CTD; ISO from ClinVar PMID:30143805
- mt-Nd1 (NADH dehydrogenase 1, mitochondrial): ISO from ClinVar PMID:10976107; ISO PMID:11479733; ISO PMID:12112111; 5 more
- mt-Nd2 (NADH dehydrogenase 2, mitochondrial): ISO from CTD; ISO PMID:20454697; ISO from ClinVar PMID:30143805
- mt-Nd3 (NADH dehydrogenase 3, mitochondrial): ISO PMID:19458970
- mt-Nd4 (NADH dehydrogenase 4, mitochondrial): ISO from ClinVar PMID:10590437; ISO PMID:12436196; ISO from CTD PMID:15342361; 6 more
- mt-Nd4l (NADH dehydrogenase 4L, mitochondrial): ISO from CTD; ISO from ClinVar PMID:11935318; ISO PMID:11935318; 1 more
- mt-Nd5 (NADH dehydrogenase 5, mitochondrial): ISO PMID:16240359; ISO PMID:16816025; ISO PMID:1732158; 4 more
- mt-Nd6 (NADH dehydrogenase 6, mitochondrial): IAGP from MouseDO; IAGP PMID:23129651; ISO from ClinVar PMID:12736867; 4 more
- mt-Th (tRNA histidine, mitochondrial): ISO from ClinVar PMID:10590437
- Ndufs2 (NADH:ubiquinone oxidoreductase core subunit S2): ISO from ClinVar PMID:25741868
- Opa1 (OPA1, mitochondrial dynamin like GTPase): ISO from ClinVar PMID:25741868
- Parl (presenilin associated, rhomboid-like): ISO PMID:20407791
- Prickle3 (prickle planar cell polarity protein 3): ISO from CTD; ISO from ClinVar
- Rdh12 (retinol dehydrogenase 12): ISO PMID:15322982
- Rp1 (retinitis pigmentosa 1 (human)): ISO from ClinVar PMID:28492532
- Rpe65 (retinal pigment epithelium 65): ISO from CTD PMID:16828753
- Rpgrip1 (retinitis pigmentosa GTPase regulator interacting protein 1): ISO PMID:11283794
- Sod2 (superoxide dismutase 2, mitochondrial): IMP PMID:12601034 | treatment, ISO PMID:15293270
- Trp53 (transformation related protein 53): onset, ISO PMID:15838728

Shown not to apply (1):
- Parl : no association, ISO PMID:20711738

Further genes annotated to more specific terms (2):
Dnajc30, Ndufaf5

Identifier: DOID:705
Synonyms: hereditary optic neuroretinopathy; Leber's Hereditary Optic Atrophy; Leber's Hereditary Optic Neuropathy; Leber's optic atrophy; Leber's optic neuropathy; Leber hereditary optic atrophy
Parent terms: is a mitochondrial metabolism disease; is a Hereditary Optic Atrophies
Child terms with annotated genes: Leber plus disease (2); Leber Hereditary Optic Neuropathy, Autosomal Recessive  2 (1); Nuclear Type Mitochondrial Complex I Deficiency 38 (1); Leber Optic Atrophy, Susceptibility To (1)
